Organism: Homo sapiens
Source: Gene Ontology annotations
Aspect: biological process
Evidence codes: IDA direct assay; ISS sequence or structural similarity

Genes annotated directly (2):
- LIF (LIF interleukin 6 family cytokine): involved in, IDA PMID:20624457
- PAX2 (paired box 2): involved in, ISS

Further genes annotated to more specific terms (1):
- STAT1 (signal transducer and activator of transcription 1)

GO term: regulation of metanephric nephron tubule epithelial cell differentiation
Any process that modulates the frequency, rate or extent of metanephric nephron tubule epithelial cell differentiation.
Identifier: GO:0072307
Parent terms: is a regulation of nephron tubule epithelial cell differentiation
Regulates: regulates metanephric nephron tubule epithelial cell differentiation
Child terms with annotated genes: negative regulation of metanephric nephron tubule epithelial cell differentiation (1)
